# PMC2774277-pone.0007856.s004.xls-UP E7-E10-Unnamed 2

Organism: Homo sapiens
Source: Enrichr library Rummagene signatures
Set type: gene sets mined from supplementary tables of open-access papers
Resource: https://rummagene.com/

Labelled up (253):
ABI3, ACTN4, ACVR1, ADGRL3, ADH1A, ADH1B, ADH1C, AHCYL1, AKAP13, ANK2, ARAP2, ARFIP2, ARHGEF12, ARHGEF7, ARNT, ARPC1B, ARRDC2, ARSJ, ATP11B, AUTS2, B3GAT3, B4GALT2, BAP1, BCAR1, BCL6,
BMP4, BORCS6, BSDC1, BTG2, C1QTNF7, CAMTA1, CAVIN1, CBFA2T3, CCNG2, CCNI, CCR2, CDK19, CEBPB, CHMP4C, CITED4, CLASP2, CLCN3, CLDN3, CLEC3B, CLU, COL12A1, CPA2, CRIM1, CSRNP1, CTSB,
CTSD, CTSS, DAG1, DBNL, DHRS3, DNAJC14, DOP1B, DUSP5, EFEMP1, EGR1, EMP2, ENC1, EP300, EPAS1, EPCAM, EPHX2, EVL, EVPL, EXOC8, F3, FAM20C, FGF12, FGFBP1, FGFR2, FKBP8,
FLII, FMN1, FNBP4, FOXI1, FOXP2, FRRS1L, FZD1, GAB1, GJB6, GLA, GPBP1L1, GUCY1A1, HAGH, HAGHL, HNRNPK, HOXA3, ID3, IRF2, ITGA3, KANK4, KAT2A, KAT2B, KCTD10, KIAA0319L, KLC4,
KLF5, KMT2C, KRT14, KSR1, LDB2, LIMD1, LMO7, LURAP1L, MAP1LC3A, MAP2K2, MAPKAPK2, MARK3, MBD2, MCL1, MFAP5, MFGE8, MGLL, MICALL2, MICOS10-NBL1, MMP15, MMRN1, MPRIP, MSX1, MTO1, MVP,
MXD1, MXI1, MYO10, NAA30, NBL1, NCOA1, NDOR1, NEBL, NEFL, NEURL1, NFIA, NFKBIA, NGEF, NOTCH2, NR1H3, NRBP2, NT5C1B, NT5C1B-RDH14, OGT, PCMTD1, PDCD4, PDK4, PDZK1IP1, PHACTR4, PHF12,
PHYHIPL, PLEKHF2, PLPP1, PLS3, PON2, PORCN, PPP1R13B, PPP2R1B, PRCP, PROCR, PROS1, PRPS2, PTGDS, PTP4A3, PTPRF, PTPRR, RABGAP1, RAD9A, RALGDS, RARRES1, RASL11A, RASSF7, RBM14, RBM14-RBM4, RELN,
RFLNB, RHAG, RIN3, RIPK4, RNF10, RNF11, RPSA, RPSA2, SAT1, SCNN1B, SDC2, SDE2, SELENBP1, SELENOP, SERTAD2, SF3B4, SGPL1, SH3GL1, SHC1, SIDT2, SLC16A2, SLC16A5, SLC17A5, SLC22A23, SLC25A1,
SLC31A1, SLC36A1, SLC39A8, SLC4A2, SLC5A8, SLC5A9, SMO, SMOC2, SNRNP200, SOCS3, SOD3, SOX7, SPINT1, SPRED2, SQSTM1, ST14, SVEP1, SZRD1, TAB3, TAPBP, TCP11L2, TFPI2, TFRC, TLN1, TLR7,
TMBIM1, TMEM106B, TMEM184B, TMEM87A, TMOD4, TMPRSS9, TNNC1, TPP1, TRIM27, TRIO, TRIT1, TRPC4AP, TSC22D1, TSC22D3, TSPAN7, TUBA1C, TUBB2A, UBA7, UBOX5, UNC5B, USP48, VDR, WBP4, WNT6, WSB2,
YPEL2, ZDHHC5, ZDHHC9

Study: PMC2774277
